Organism: Homo sapiens
Source: ChEA3 tissue library, endocrine glands
Content: genes co-expressed with the factor in samples of this tissue

Co-expressed genes (300):
BICC1, IQGAP3, TMTC3, HS3ST3B1, BUB1, LRP12, FZD7, DENND10P1, CH17-296N19.1, RP11-365F18.3, CYP27C1, EXT1, NEK2, MTHFD2, XRCC2, NRIP3, POLR1G, CFAP157, NIBAN1, PADI3, STAG3L2, EXOSC9, UGT2B7, DNAJB5P1, POLQ,
CNKSR2, COX6B2, AURKB, ZBTB8A, RUMY2, IL1RAPL1, RHEBL1, KCNH6, RP4-576H24.4, TEX11, DOCK4, SV2B, RNF168, LENG9, GTF2H2C, PRR16, KCNMA1, SPDL1, SEPTIN12, MYC, ARL4C, TADA2A, HAVCR1, MCM5, CLEC11A,
TTL, RFWD3, ASPM, RP1, BNIP3, EXOSC1, GAPDH, UCK2, ENAM, EEF1A1P29, LMOD3, MOGAT3, RAD54B, BUB3P1, DHFR, MTFR1, AC073055.2, RPL23AP48, B3GAT2, DAW1, KIF14, TTK, IRX5, CIP2A, UBE2S,
ATP6V0D2, PKMP2, AC091493.1, RPL23AP15, SYT14, MCM2, RNF138, KIF4A, STIL, LIN52, AXL, RP11-805F19.4, DCBLD2, ZRANB3, WDR36, RPS24P8, AP000295.9, SPATA33, UTF1, RAD51AP1, RP11-598P20.3, SLC20A1, BTF3L4, ZNF121, BAG4,
ZNF799, EFNA5, KCNMB1, HMGB1P4, MAP7D3, FFAR1, NECAB1, PABIR3, CCNA2, CPEB1, HS3ST3A1, CPA6, NPAP1P3, NDE1P2, RPL12P13, FAABTP, RPL21P122, MMP16, YPEL1, RP11-159J3.1, HNF4A, GRIN3B, SLC9B1, NCAPH, RAD51,
FANCI, SGTB, ACTG1P13, DNAH3, BASP1P1, KLF17, CDCA2, PRXL2C, CDKN2A, CDCA4, UBE2N, RP11-312J18.5, PRKDC, ASNSP1, PAX6, RP11-123C21.2, GINS1, KIF2C, KIRREL1, AK4P1, CD24P4, RO60, TOP2A, ARHGAP42P5, TAF12,
CLDN18, MAGEA10, ARHGEF10, GPR151, RP11-341D18.5, PITX1, NCAPG, KCTD4, MAPK12, KCNJ2, PCDHGA10, RP4-576H24.2, NTNG1, HNF4G, RPS2P7, RFC3, NNMT, CEP41, CBX2, TRABD2A, KIF20B, CACNA2D4, INIP, HELLS, BTN2A3P,
RPL13AP2, OTUD6B, DCBLD1, RP11-356M20.1, LSM12, SPRR2F, MTND4P6, MMP14, CENPF, RP11-350G24.2, ECT2, TRIM59, SEMA4F, CTD-2021K4.1, H3C8, RP1-34L19.1, SIRPD, PCDH9, MIS18BP1, BRI3BPP1, EVI2A, SIGLEC15, CENPI, KIF18B, FBXO5,
HAUS3, SIM2, LMO1, KHDC3L, ZNF620, ASF1B, CARD10, SHCBP1, TPM3, SEC11B, GDPGP1, RBM17P2, RACGAP1, SCGB2A2, PAPPA2, DEPDC1, VCAN, MOCOS, NNAT, CRIPTOP5, PLK4, GDPD1, SPINK9, CEP55, LETM1,
ERCC6L, RBM17P1, UBTFL11, UBASH3B, RFC4, GSTCD, FANCD2, LYPD4, NFATC2IP, H2BC13, PYCR1, ARSL, CDCA7, PPP5D1P, CCNB2, SENP5, FLG, KLRK1, MEAK7, NRAS, MRTO4, CTH, AKAP5, ONECUT3, AK4,
TPH1, PTPN14, RP11-44M6.3, GPR15, TFAP2C, FSBP, IL20RB, POLD3, KIF11, STK31, AFG2A, LRRC37A9P, LARS2, RP11-560O20.1, NEK6, NHSL1, RP11-96O20.4, DDX21, CASP2, ST13P5, RBFOX3, NEK2P4, RP11-692N5.2, SMN1, H2BC4,
GGH, LYPLA1, NUP155, ANP32BP1, SCN11A, TMPO, RPS6KL1, HASPIN, NOS1AP, GCNT3, CHST3, HMGB1P21, MAD2L1BP, TTPAL, POLE2, RP11-371E8.4, TICRR, QTGAL, RP11-296A18.5, AHNAK2, SPATA4, SLITRK5, CCNE2, LA16C-60G3.7, OR7E94P

Transcription factor: ZNF385D (zinc finger protein 385D)
